Organism: Homo sapiens
Source: Harmonizome dataset DISEASES Curated Gene-Disease Association Evidence Scores
Set type: disease
Association: gene-disease associations by integrating evidence from manual literature curation
Measurement: association by literature curation

Genes (32):
AGXT, ANKS6, AQP2, AVP, AVPR2, BSND, CEP164, CEP290, CEP83, CLCNKA, CLCNKB, GLIS2, GRHPR, INVS, IQCB1, KCNJ1, NEK8, NPHP1, NPHP3, NPHP4, SCNN1B, SCNN1G, SDCCAG8, SLC12A1, SLC12A3,
TMEM67, TTC21B, UMOD, WDR19, WFS1, XPNPEP3, ZNF423

Set: urinary system disease
A disease of anatomical entity that is located_in kidney, ureter, bladder and urethra. (Human Disease Ontology, DOID_18)
